Organism: Homo sapiens
Source: Enrichr library ARCHS4 TFs Coexp
Set type: genes whose expression correlates most with the named gene across public RNA-seq samples
Resource: http://amp.pharm.mssm.edu/archs4

Genes (299):
MOGS, HTT, SH3GLB2, BCAR1, SNRNP70, ARHGAP35, NELFB, MYO9B, HNRNPL, NFE2L1, BOP1, GANAB, PLEC, STRN4, NIBAN2, FLNA, RPS6KA4, SYNGAP1, AKT1S1, CHD3, RRBP1, RP11-5A19.5, TAF1C, HNRNPUL2, GRINA,
MYH9, INPPL1, KDM4B, TAOK2, SUPT6H, DOT1L, HNRNPUL1, CSNK1D, ABCC1, EML3, PPARD, GIT1, MED15, DVL3, AKT1, CUEDC1, SLC38A10, LTBP3, RAPGEF1, MGRN1, NFIC, ANAPC2, TRAF7, GIGYF1, MROH1,
PKN1, MARK2, SRRM2, MAPKAPK2, GAA, HUWE1, SRF, NFIX, GTF3C1, MAN2C1, LZTS2, LRP1, ATXN7L3, SRRT, SELENON, TMEM94, AP3D1, PLXNB2, CLPTM1, MAST2, AGPAT3, PFKL, TRIM28, PPP6R1, CEP170B,
PNPLA6, RAI1, DNM2, USF2, GNB2, ABR, CHPF, AP1B1, MEF2D, UBR4, SAMD4B, PIP5K1C, ZNF777, PPP1R9B, PLEKHM2, SREBF2, SRCAP, ZDHHC8, TFE3, RP11-1212A22.1, PTBP1, SIPA1L3, ITPR3, TBC1D16, RUSF1,
TRIO, PKD1, FZR1, CAPNS1, EHBP1L1, TMEM259, SBNO2, MAP7D1, HSF1, SGSM2, FUS, ZNF598, FGFRL1, MAZ, SIN3B, CICP14, TSC2, TNPO2, CDC42BPB, TLN1, PLXND1, UBTF, PLXNA1, MXD4, NEURL4,
ARHGDIA, KMT2B, MINK1, KLF16, MTA1, MLLT1, ARFGAP1, MLLT6, ANKRD52, SETD1A, TBC1D9B, ZNF316, LENG8, PLCG1, CASKIN2, SLC2A4RG, NACC2, FBRSL1, RERE, PPP1R12C, ZMIZ2, BCL9L, SETD1B, PRR12, ACTN4,
ZNF512B, CHERP, SF3A2, RABL6, MGAT4B, BLTP2, ATXN2L, PITPNM1, PACS1, RAB35, EIF4G1, NUCB1, MYO1C, NDST1, TNS2, NACC1, LMF2, MTCL2, MEGF8, RALGDS, NDOR1, POM121C, WNK1, RIPOR1, IRAK1,
ZSWIM8, ARHGEF17, CPSF7, FBRS, CPSF1, MPRIP, CLASRP, FBXL19, BTBD2, ARHGEF2, DVL1, ATP13A1, LRFN4, DAZAP1, KHSRP, ERGIC1, SEPTIN9, SART1, TNK2, SKI, PRPF8, TMEM184B, EP400, INTS1, SEC16A,
FOXP4, UPF1, RAVER1, SYMPK, DAB2IP, ACAP3, PLBD2, SMG5, NPLOC4, KLC2, CARM1, SBF1, HDAC7, PRRC2A, RPTOR, WIZ, TRRAP, PIEZO1, SUPT5H, GBF1, ULK1, SZRD1, CLUH, XAB2, REPIN1,
FASN, LRP5, GNB1, LAMP1, KDM5C, GCN1, ZC3H7B, PCNX3, MTSS2, ACTN1, ZNF865, SCYL1, CNOT3, PKD1P1, AP2A2, FLII, SREBF1, ARHGEF11, LDB1, BAZ2A, EPN1, TNRC18, CDC42EP1, ERF, ARHGAP23,
PACS2, VARS1, SDF4, ACIN1, ADAM15, CLSTN1, SCRIB, PRKCSH, LAMA5, KMT2D, HNRNPUL2-BSCL2, SMTN, TRIM8, ABL1, GAK, TPCN1, PTPN23, CLCN7, UBA1, EEF2, MAP3K6, ATN1, MAFK, RAB11FIP3, SLC4A2,
PRKACA, CENPB, TTYH3, U2AF2, CAPN15, MAPK8IP3, REXO1, LARP1, PRRC2B, HCFC1, AGRN, CIC, INF2, BAG6, OGFR, ANKRD11, NUMA1, LASP1, CIZ1, SF1, RP11-958N24.1, MED12, CNOT12, POM121

Set: NCOR2 human tf ARCHS4 coexpression
